GO term: ATP-dependent NAD(P)H-hydrate dehydratase activity
Species: Rattus norvegicus
Database: Gene Ontology annotations
Description: Catalysis of the reaction: (6S)-6beta-hydroxy-1,4,5,6-tetrahydronicotinamide adenine dinucleotide + ATP = ADP + H+ + NAD(P)H + phosphate.
Identifier: GO:0047453
Synonyms: ATP-dependent H(4)NAD(P)OH dehydratase activity; ATP-dependent H4NAD(P)OH dehydratase activity
Parent terms: is a hydro-lyase activity
Aspect: molecular function
Evidence codes: IBA biological aspect of ancestor; IDA direct assay; IEA electronic annotation; ISO sequence orthology; ISS sequence or structural similarity

Genes annotated directly (1):
- Naxd (NAD(P)HX dehydratase): enables, IDA PMID:24611804; IEA; ISS; IBA; 1 more
